Organism: Homo sapiens
Source: Harmonizome
Gene-disease associations sourced from curated repositories, GWAS catalogues, animal models and the scientific literature

Central Nervous System Melanoma: MAP2K7, NRAS
Ulcerative Jejunitis: CDKN2A, TP53
Unspecified Idiopathic Peripheral Neuropathy: APOE, NFASC
Fatal Post-Viral Neurodegenerative Disorder: PRF1
Malignant Neoplasm Of Bone Marrow: RAG2, VCAM1
Juvenile Colonic Polyposis: BMPR1A, GREM1
  The presence of more than 5 juvenile polyps of the colon. The term juvenile polyps refer to a special histopathology and not the age of onset as the polyp might be diagnosed at all ages. The juvenile polyp has a spherical appearance and is microscopically characterized by overgrowth of an oedematous lamina propria with inflammatory cells and cystic glands. (Human Phenotype Ontology, HP_0012198)
Focal Facial Dermal Dysplasia: CYP26C1, TWIST2
Binswanger Disease: APOE, L2HGDH, NOTCH3, SDHAF1
Adult Rhabdomyoma: DES
Autoimmune Hypophysitis: CD274, CTLA4, ENO1, GH1, TBX19
Moderate Hereditary Factor Viii Deficiency Disease: COX8A, F8, IL11, VWF
Non-Sustained Ventricular Tachycardia: MYBPC3, RYR1, SCN5A, SERPINA5, TPM2
Dominant Beta-Thalassemia: CSF2RB, HBA1, HBA2, HBB, HBG2
Acute Demyelinating Polyneuropathy: PMP22
  Acute progressive areflexic weakness and mild sensory changes resulting from myelin breakdown and axonal degeneration. (Human Phenotype Ontology, HP_0007131)
Hereditary Sensory And Autonomic Neuropathy: DNMT1
Gastric Mucosal Lesion: APOC3, CBLIF, MIF, MT3
Lafora Body Disease, Late Onset: EPM2A, NHLRC1
High Grade B-Cell Lymphoma, Not Otherwise Specified: BCL2, BCL6, IGH, MYC, VPREB3
Refractory Neuroblastoma: CSF2, EGFR, HPR, IL2, L1CAM, XCL1
Chronic Ulcerative Stomatitis: CKAP4, RPE65, TP53, TP63, UVRAG
Reduced Facial Expression: ATXN3, SLC6A3
Myosclerosis: COL6A1, COL6A2, COL6A3
Juvenile-Onset Dystonia: ACTB
Low Grade Cervical Squamous Intraepithelial Neoplasia: CDKN2A, EGFR, GSTT1, PDXP, SIM1, TP53
Cerebral Hygroma: PDGFRA
Mitotically Active Leiomyoma: MED12
Follicular Keratosis: KRT16
Gastrointestinal Vascular Malformation: ANGPT2, DLL4, EPAS1, HIF1A, NOTCH1
Diffuse Large B-Cell Lymphoma Of Central Nervous System: BCL2, CD274, EZH2, MYC, MYD88
Newly Diagnosed Non-Small Cell Lung Cancer: EGFR, GSTM1, GSTT1, GYPA

Collection: DisGeNET Gene-Disease Associations
